# mitochondrial large ribosomal subunit assembly

Organism: Sus scrofa
Source: Gene Ontology annotations
Aspect: biological process
Evidence codes: IBA biological aspect of ancestor; IEA electronic annotation

The aggregation, arrangement and bonding together of a set of components to form a mitochondrial large ribosomal subunit.

Genes annotated directly (2):
- A0A5G2QJQ4: involved in, IBA
- NSUN2 (NOP2/Sun RNA methyltransferase 2): involved in, IBA

Genes annotated directly: involved in, IBA; IEA (4):
- MALSU1 (mitochondrial assembly of ribosomal large subunit 1)
- NSUN4 (NOP2/Sun RNA methyltransferase 4)
- DDX28 (DEAD-box helicase 28)
- MTG1 (mitochondrial ribosome associated GTPase 1)

Genes annotated directly: involved in, IEA (10):
- NDUFAB1 (NADH:ubiquinone oxidoreductase subunit AB1)
- FASTKD2 (FAST kinase domains 2)
- MRM3 (mitochondrial rRNA methyltransferase 3)
- TUFM (Tu translation elongation factor, mitochondrial)
- DHX30 (DExH-box helicase 30)
- MTG2 (mitochondrial ribosome associated GTPase 2)
- PASK (PAS domain containing serine/threonine kinase)
- MRM2 (mitochondrial rRNA methyltransferase 2)
- RCC1L (RCC1 like)
- GTPBP10 (GTP binding protein 10)

Identifier: GO:1902775
Synonyms: mitochondrial large ribosomal subunit formation
Parent terms: is a ribosomal large subunit assembly; part of mitochondrial ribosome assembly
